LINC00853
Homo sapiens, Enrichr library lncHUB lncRNA Co-Expression

Set type: genes whose expression correlates most with the named gene across public RNA-seq samples
Resource: https://amp.pharm.mssm.edu/lnchub/

Genes (100):
ECHS1, HINT2, TEX264, DGCR6L, CHCHD5, DECR2, PAOX, TSTD1, RNF181, SIL1, MPND, ETFB, ABHD14A-ACY1, ECI1, PMVK, HMGCL, SCRN2, DHRS4L2, C11orf52, GAMT, METTL23, ZNHIT1, SLC5A2, FAH, BPHL,
LAMTOR2, MSRB2, MRPL40, COX14, TMEM120A, GHDC, FAHD1, MRPL27, ABHD14B, C12orf43, ATOX1, SPR, PEX11G, STK16, HYI, ABHD1, MGMT, TCEA3, MMAB, HSCB, CHMP2A, THNSL2, SWI5, GPX4, ALG14,
RILP, SURF1, TACO1, NDUFB10, ACBD4, CCS, MRPL55, LSMEM2, YBEY, MRPL53, TMEM256, COA3, NDUFB1, EIF4EBP3, UQCRQ, HEXIM2, CEMP1, SAT2, DHRS12, FAM174C, DPM3, NDUFAF8, MCRIP2, PCYT2, SDSL,
RAB17, AKR1A1, ZFAND2B, CCDC159, HDDC3, NDUFA2, DCXR, MED11, TMEM219, FKBP2, CISD3, OCEL1, LRMDA, FUOM, TMEM150A, DNAJC30, NSMCE1, TMEM205, HSPB9, MICOS13, SLC67A1, MRPL24, ATP5PD, CCDC142, HSD17B8
